Organism: Dictyostelium discoideum
Source: Gene Ontology annotations
Aspect: molecular function
Evidence codes: IBA biological aspect of ancestor; IEA electronic annotation

Genes annotated directly (2):
- DDB_G0281487 (3beta-hydroxysteroid dehydrogenase): enables, IEA; IBA
- DDB_G0287677 (hypothetical protein): enables, IEA; IBA

Genes annotated directly: enables, IBA (13):
- DDB_G0268322 (zinc-containing alcohol dehydrogenase)
- DDB_G0269356 (hypothetical protein)
- DDB_G0271680 (zinc-containing alcohol dehydrogenase)
- DDB_G0271740 (zinc-containing alcohol dehydrogenase)
- DDB_G0271780 (zinc-containing alcohol dehydrogenase)
- DDB_G0272154 (short-chain dehydrogenase/reductase family protein)
- DDB_G0272628 (zinc-containing alcohol dehydrogenase)
- DDB_G0273155 (zinc-containing alcohol dehydrogenase)
- DDB_G0273921 (zinc-containing alcohol dehydrogenase)
- DDB_G0274085 (zinc-containing alcohol dehydrogenase)
- DDB_G0277203 (NAD-dependent epimerase/dehydratase family protein)
- DDB_G0278797 (hypothetical protein)
- DDB_G0287277 (NAD-dependent epimerase/dehydratase family protein)

Genes annotated directly: enables, IEA (19):
alrE, alrF, DDB_G0280465, DDB_G0284351, DDB_G0286833, hmgA, hmgB, idhA, idhB, idhC, idhM, ldhA, malA, mdhA, mdhB, mdhC, pksB, serA, tkrA

Further genes annotated to more specific terms (24):
DDB_G0273437, ksrA-1, adh5, DDB_G0270184, mfeA, alrA, alrC, DDB_G0289061, DDB_G0289259, gnd, g6pd-2, DDB_G0286637, g6pd-1, DDB_G0273503, DDB_G0292602, ksrA-2, adhfe1, guaB, alrB, DDB_G0270806, sr, hibA, mfeB, DDB_G0289057

GO term: oxidoreductase activity, acting on the CH-OH group of donors, NAD or NADP as acceptor
Catalysis of an oxidation-reduction (redox) reaction in which a CH-OH group acts as a hydrogen or electron donor and reduces NAD+ or NADP.
Identifier: GO:0016616
Parent terms: is a oxidoreductase activity, acting on CH-OH group of donors
Child terms with annotated genes: acylglycerone-phosphate reductase (NADP+) activity (1); (3S)-3-hydroxyacyl-CoA dehydrogenase (NAD+) activity (1); IMP dehydrogenase activity (1); 3-oxoacyl-[acyl-carrier-protein] reductase (NADPH) activity (1); glucose-6-phosphate dehydrogenase activity (2); hydroxymethylglutaryl-CoA reductase (NADPH) activity (2); isocitrate dehydrogenase [NAD(P)+] activity (4); malate dehydrogenase (decarboxylating) (NAD+) activity (1); malate dehydrogenase (decarboxylating) (NADP+) activity (1); phosphogluconate dehydrogenase (decarboxylating) activity (1); phosphoglycerate dehydrogenase activity (1); sepiapterin reductase (NADP+) activity (1); 3-hydroxyisobutyrate dehydrogenase activity (1); 2-dehydropantoate 2-reductase activity (1); gluconate 2-dehydrogenase (NADP+) activity (1); glycerol dehydrogenase (NAD+) activity (2); hydroxypyruvate reductase [NAD(P)H] activity (1); alcohol dehydrogenase [NAD(P)+] activity (5); L-malate dehydrogenase (NAD+) activity (3); steroid dehydrogenase activity, acting on the CH-OH group of donors, NAD or NADP as acceptor (1); 3-dehydrosphinganine reductase activity (4); GDP-L-fucose synthase activity (1); S-(hydroxymethyl)glutathione dehydrogenase [NAD(P)+] activity (1); glyoxylate reductase activity (1); (3R)-3-hydroxyacyl-CoA dehydrogenase (NAD+) activity (1); (R)-2-hydroxyglutarate (NAD+) dehydrogenase activity (1); (2R)-2-hydroxyacid dehydrogenase (NAD+) activity (2)
